# PMC262680__F1

Organism: Homo sapiens
Source: Harmonizome dataset PFOCR Pathway Figure Associations 2023
Set type: pathway

Microarray summary of proteasome subunits induced in mouse liver by D3T (Pathway Figure Optical Character Recognition, )

Genes (40):
- PSMB10 (proteasome 20S subunit beta 10)
- PSMD1 (proteasome 26S subunit, non-ATPase 1)
- PSMC4 (proteasome 26S subunit, ATPase 4)
- PSMC6 (proteasome 26S subunit, ATPase 6)
- PSMC5 (proteasome 26S subunit, ATPase 5)
- PSMC2 (proteasome 26S subunit, ATPase 2)
- PSMA3 (proteasome 20S subunit alpha 3)
- PSMD6 (proteasome 26S subunit, non-ATPase 6)
- PSMB1 (proteasome 20S subunit beta 1)
- PSMB7 (proteasome 20S subunit beta 7)
- PSMA6 (proteasome 20S subunit alpha 6)
- PSMA4 (proteasome 20S subunit alpha 4)
- PSMA5 (proteasome 20S subunit alpha 5)
- PSMA1 (proteasome 20S subunit alpha 1)
- PSMD2 (proteasome 26S subunit ubiquitin receptor, non-ATPase 2)
- PSMA7 (proteasome 20S subunit alpha 7)
- PSMD10 (proteasome 26S subunit, non-ATPase 10)
- PSME2 (proteasome activator subunit 2)
- PSMD13 (proteasome 26S subunit, non-ATPase 13)
- PSMB8 (proteasome 20S subunit beta 8)
- PSMD5 (proteasome 26S subunit, non-ATPase 5)
- PSMA2 (proteasome 20S subunit alpha 2)
- PSMB9 (proteasome 20S subunit beta 9)
- PSMB2 (proteasome 20S subunit beta 2)
- PSMB6 (proteasome 20S subunit beta 6)
- PSME1 (proteasome activator subunit 1)
- PSME3 (proteasome activator subunit 3)
- PSMD3 (proteasome 26S subunit, non-ATPase 3)
- PSMD8 (proteasome 26S subunit, non-ATPase 8)
- PSMD7 (proteasome 26S subunit, non-ATPase 7)
- PSMC3 (proteasome 26S subunit, ATPase 3)
- PSMD9 (proteasome 26S subunit, non-ATPase 9)
- PSMB4 (proteasome 20S subunit beta 4)
- PSMD14 (proteasome 26S subunit, non-ATPase 14)
- PSMC1 (proteasome 26S subunit, ATPase 1)
- PSMD4 (proteasome 26S subunit ubiquitin receptor, non-ATPase 4)
- PSMD11 (proteasome 26S subunit, non-ATPase 11)
- PSMB5 (proteasome 20S subunit beta 5)
- PSMD12 (proteasome 26S subunit, non-ATPase 12)
- PSMB3 (proteasome 20S subunit beta 3)

Study: PMC262680
Link: https://pfocr.wikipathways.org/figures/PMC262680__F1.html
